SLC25A23 (Homo sapiens): relations recorded in curated interaction databases

SLC25A23 interacts with AIFM1 (IntAct/BioGRID) [PMID 28514442]; APLNR (IntAct/BioGRID) [PMID 28514442, 33961781]; APPBP2 (IntAct/BioGRID) [PMID 25416956]; AQP3 (BioGRID) [PMID 33961781]; CD79B (IntAct/BioGRID) [PMID 28514442, 33961781]; CMTM8 (BioGRID) [PMID 33961781]; CUL3 (IntAct/BioGRID) [PMID 21145461]; DDI2 (BioGRID) [PMID 33961781]; DISC1 (IntAct) [PMID 31413325]; ELAVL1 (BioGRID) [PMID 19322201]; GPR182 (BioGRID) [PMID 33961781]; HSPA1L (BioGRID) [PMID 33961781]; HSPA2 (BioGRID) [PMID 33961781]; HSPA8 (BioGRID) [PMID 33961781]; IL13RA2 (IntAct/BioGRID) [PMID 28514442, 33961781]; LRP1 (IntAct/BioGRID) [PMID 28514442, 33961781]; MAPK1 (BioGRID) [PMID 36736316]; MAPK3 (BioGRID) [PMID 36736316]; MGARP (BioGRID) [PMID 33961781]; MLH1 (IntAct) [PMID 20706999]; NRG1 (IntAct/BioGRID) [PMID 26186194, 28514442, 33961781]; OSTM1 (BioGRID) [PMID 33961781]; PAEP (BioGRID) [PMID 33961781]; PDCD1 (IntAct/BioGRID) [PMID 28514442, 33961781]; SLC22A4 (BioGRID) [PMID 33961781].
SLC25A23 interacts with SLC22A6 (IntAct/BioGRID) [PMID 28514442, 33961781]; SLC25A25 (IntAct/BioGRID) [PMID 28514442, 33961781]; SLC2A12 (IntAct/BioGRID) [PMID 28514442, 33961781]; SLC5A8 (IntAct/BioGRID) [PMID 28514442, 33961781]; SYP (IntAct/BioGRID) [PMID 28514442, 33961781]; TARDBP (BioGRID) [PMID 20020773]; TMEM108 (IntAct/BioGRID) [PMID 28514442, 33961781]; VSIG4 (IntAct/BioGRID) [PMID 28514442, 33961781]; YTHDC1 (BioGRID) [PMID 34048709].